CES2 (Homo sapiens): relations recorded in MSigDB transcription factor motif sets

CES2 has its expression controlled by ELK1; GABPA; GABPB2; IRF1.